# cell surface

Organism: Homo sapiens
Source: Harmonizome dataset COMPARTMENTS Curated Protein Localization Evidence Scores
Set type: cellular component
Association: protein-cellular component associations by integrating evidence from manual literature curation
Measurement: association by literature curation

The external part of the cell wall and/or plasma membrane. (Gene Ontology, GO_0009986)

Genes (594):
LPAR2, MPZL1, ATP5F1B, PDIA4, AXL, PDIA3, CD209, CX3CL1, TIGIT, ADA, GP1BA, TMEM102, SULF1, SULF2, MET, CPM, EPPIN, DSG2, NOD2, HYAL2, PRNP, ATP5IF1, ELANE, BACE1, BACE2,
CSPG4, FCN1, B4GALT1, DCBLD2, TPBG, LDLR, CD1B, CD19, CXCR4, CXCR2, P2RY1, SLC22A11, MCAM, ENOX2, GGTLC2, PTGFRN, HPN, PACC1, GGT2P, NPTN, GGT1, AQP4, FOLR1, ABCC2, DMD,
CLIC4, APP, KLRK1, LRPAP1, SLC46A1, ROBO1, LRRC8A, EFNA5, GP6, PLA2R1, CD4, CD2, CD59, RAMP1, SLIT2, SPARC, CLEC2D, ICAM1, CD109, PSEN1, AAMP, NT5E, TREML2, TREML1, TMEM123,
STX4, NRDC, BMP2, CLCN3, CD33, RAMP3, RAMP2, SDC1, SPTB, TPO, MICA, HBEGF, CCR10, SPN, FCGR3A, ADAMTS13, CD3E, CD34, MMP16, ACVRL1, MST1R, FGFR2, SLC39A6, TMX3, VCAM1,
FGF10, DCSTAMP, SLITRK6, ADGRF5, PLXNB2, FOLR2, AOC3, ERP29, LILRB1, CD80, ROBO2, CD86, ANXA9, CR1, CD63, RALA, HMGB1, ERP44, CUBN, KCNH5, PRLR, NCAM1, SLC3A2, HCST, CD8A,
ACKR3, BGN, CFTR, EPHA5, AQP11, SCUBE1, TYROBP, SCUBE3, CLEC9A, SLC11A2, LPAR1, CAPN5, GJD3, EPHA2, SLC2A4, IGF2R, ITGB7, ITGB4, ITGB5, ITGB2, ITGB3, ITGB1, IGSF3, PCSK9, ITGA2B,
FAS, ADAM15, ALPP, ACE2, CRIPTO, NOTCH4, NLGN4X, ADGRG2, CD24, PKHD1, CD28, DPP4, AMOT, F3, HSPD1, CLEC17A, FCRL6, CCR1, CCR5, CCR7, USP14, CCR9, ADAM10, NRCAM, FCER1G,
FCER1A, IDE, GPC4, CD55, ITGA1, MUC17, ITGA2, ITGA3, SERPINA5, PTPRJ, NOTCH2, RC3H2, GGTLC1, GGTLC3, NLGN3, P2RY12, ITGA8, GGT6, HNRNPU, GGT7, GGT5, PTPRT, PARD3, PROCR, CLDND1,
CD244, PTPRC, PTPRK, TFPI, FAM234A, SLC7A11, GGTA1P, ITGAX, ITGAV, TEK, C1QBP, L1CAM, TLR2, ITGAL, SLC1A4, ANTXR1, DSCAML1, ITGB8, CD44, ANO6, ITGA4, CD40, ITGA5, ITGA6, SFRP1,
APMAP, CLMP, ITGAM, TFRC, IGHM, CLEC5A, RTN4R, CEACAM5, SHH, RTP2, RTP1, TNFSF4, CHRNB2, PLG, NRXN1, TNFRSF11A, TAS2R16, IL2RB, IL2RG, HLA-DRB1, HLA-DRB5, DIP2A, BMP10, TSPEAR, ATP6AP2,
SELP, CD1D, TLR4, CD276, MIF, GHRHR, ADIPOQ, NECTIN2, SLC9A3, FAP, HLA-DRA, ENPEP, ULBP2, SORT1, MBL2, PLVAP, SRPX2, TGFBR3, GHSR, CD46, SLC26A9, LMAN2, CD79A, SERPINE2, ACVR1B,
CA4, LILRB2, BST2, TGFBR2, THBS1, CD74, VASN, SERPINF2, KCNE1, KCNE2, AIMP1, NDP, PROM1, CNTNAP2, FURIN, TRPC4, GPIHBP1, ENPP1, LBP, TNFSF18, VAMP4, VAMP5, SCN5A, MELTF, HLA-E,
CALR, FGB, ABCB1, CD58, ANXA1, ANXA2, ACE, LRP6, ANXA4, THY1, ANGPTL3, LRP4, ADGRV1, HLA-A, ECE1, STAB2, HLA-DMA, KCNH2, CSF1R, PDGFC, HLA-C, GHR, EPO, TF, FZD9,
FZD5, FZD4, FGA, FZD1, FGG, ADAM8, RTN4RL1, RTN4RL2, PDGFA, PDGFB, APOH, CHRNA4, VEGFA, PLAT, PLAU, CTLA4, CD36, FZD10, THBD, PVR, TNF, HM13, ENG, ITGAD, PLA2G1B,
ITGA7, MICB, SEMA7A, ABCG1, HILPDA, KRT4, TMEM8B, ADAM17, CD226, WNT4, ISLR2, PCSK6, TGFA, AREG, SFRP4, CHRNA1, RARA, GRIA1, HLA-DPB1, PML, ADAM9, NLGN1, CLPTM1, IL1RAPL1, WNT3A,
F10, NPM1, MUC1, GRIN1, LAYN, NGFR, ACHE, MXRA8, ANK3, TGFB1, GPRC5B, GRIN2A, HLA-DPA1, AMELX, BCAM, GRIN2B, NLGN4Y, HLA-B, PROM2, TNFRSF4, NLGN2, ABCA7, PSEN2, ENTPD6, P2RX2,
UNC5D, CD48, PLA2G5, CXCL10, WNT1, FCER2, CD79B, EPCAM, PKD2L1, SLC1A3, HSP90AB1, AMBP, TNFRSF1A, TNFRSF18, CD53, RPS6KB1, PLET1, ART1, ADAM2, ITGAE, PDGFRA, IL17RB, CDH13, IL33R, CRHR2,
TNFRSF14, KIT, HLA-DQB2, IL13, IL15, MS4A2, MS4A1, WNT7A, IL12RB2, NRP1, EPHA4, FGFBP1, FASLG, NID2, DLK1, IGSF5, SLAMF1, BMPR2, CD27, IL7R, VWF, CCR4, GSR, PDPN, TACR1,
CTSV, TNFRSF12A, IL1R1, SCNN1B, SCNN1A, SLAMF7, ITGB6, PAM, TSPAN14, VSIR, HSPA2, CXCL12, WNT6, HSPA5, GPRC6A, ANO1, RGMA, LY6D, TSPAN15, KDR, NOTCH1, BSPH1, IL4, IL6, SELL,
FLT3LG, RER1, S1PR1, CHRNA7, IL12RB1, NFAM1, LAMP1, CXCL9, FGFR3, TRPM8, TRPV2, TRPV4, CD83, CD8B, ALCAM, MSLN, SLC34A1, UMODL1, ARSA, VTCN1, RSPO2, SCNN1G, CIITA, TNFSF12, TNFSF13,
GYPA, VAMP8, VAMP7, FUT4, VAMP3, VAMP1, TGFB3, IFNG, GLRA1, CD69, LGALS1, LGALS3, MRC1, CD38, TMC1, KISS1R, THSD1, CD22, MAS1, FGF8, ABCA1, SDC4, IL6ST, IL2RA, CR2,
ANXA5, LAG3, STX2, WNT5B, WNT5A, ICOS, ANPEP, LPL, HJV, DEFB126, CORIN, CNTN2, SCARA5, TNN, CD93, CST8, TNFRSF13C, TNFRSF13B, FGF22, SEPTIN2, SLC6A1, SLC6A2, CDH1, ADAMTS7, EGFR,
CD5, CD9, ASTN1, CXCR3, CXCR5, NTRK2, NTRK1, HEG1, FLT3, ADGRA3, CRYAB, ADGRA2, TNR, CD274, IL17A, ROBO4, ADGRE1, TSPAN32, TSPAN33, KLRD1, PDCD1, PDGFRB, HYAL4, AGRN, PKD1L3,
SCARB1, SYNJ2BP, KCNJ3, C5AR1, BTLA, ACVR2A, B2M, SLC46A2, FCGR1A, CD14, MFGE8, APOE, CD40LG, CAV2, CAV3, HHIP, GFRA3, CHRFAM7A, TIMP2
